Thymoma
Homo sapiens, DisGeNET, curated associations

UMLS: C0040100
Class: Neoplastic Process

Associated genes (5):
- TP53 (tumor protein p53): score 0.36; CTD; 1 papers
- CDKN2A (cyclin dependent kinase inhibitor 2A): score 0.31; CTD; 1 papers
- BAP1 (BRCA1 associated deubiquitinase 1): score 0.31; CTD; 1 papers
- CYLD (CYLD lysine 63 deubiquitinase): score 0.30; CTD; 1 papers
- PBRM1 (polybromo 1): score 0.30; CTD; 1 papers
